Set: no gut granules WBPhenotype:0000483
Species: Caenorhabditis elegans
Database: WormEnrichr library Phenotypes WormBase 2018
Set type: genes associated with a phenotype

Genes (19):
- pbrm-1 (Bromo domain-containing protein;HMG box domain-containing protein)
- par-1 (Serine/threonine-protein kinase par-1)
- emb-21
- mom-2 (Protein mom-2)
- ZK742.4 (NADH:flavin oxidoreductase/NADH oxidase N-terminal domain-containing protein)
- swsn-4 (SWI/SNF chromatin remodeling complex core catalytic subunit swsn-4)
- swsn-1 (SANT domain-containing protein;SWI/SNF complex subunit SMARCC2;SWIRM-assoc_1 domain-containing protein)
- ZK742.6 (uncharacterized protein)
- mrps-35 (Small ribosomal subunit protein mS35 mitochondrial conserved domain-containing protein)
- kin-19 (Casein kinase I isoform alpha)
- sld-5 (DNA replication complex GINS protein SLD5;DNA replication complex GINS protein SLD5 C-terminal domain-containing protein)
- ZK742.3 (NADH:flavin oxidoreductase/NADH oxidase N-terminal domain-containing protein)
- pos-1 (RNA-binding protein pos-1)
- ost-1 (Kazal-like domain-containing protein;SPARC)
- tlf-1 (TATA box-binding protein-like 1)
- apr-1 (Adenomatous polyposis coli protein;Adenomatous polyposis coli protein-related protein 1)
- xpo-1 (Exportin-1 C-terminal domain-containing protein;Importin N-terminal domain-containing protein)
- cel-1 (mRNA guanylyltransferase)
- emb-13
